# Coffin-Siris syndrome 5

Organism: Danio rerio
Source: Alliance of Genome Resources disease annotations
Evidence codes: IEA electronic annotation

A Coffin-Siris syndrome characterized by delayed psychomotor development, intellectual disability, coarse facial features, and hypoplasia of the distal phalanges, particularly the fifth digit that has material basis in heterozygous mutation in the SMARCE1 gene on chromosome 17q21.2.

Associated genes (1):
- smarce1 (SWI/SNF related BAF chromatin remodeling complex subunit E1): implicated via orthology, IEA based on SMARCE1 (Hsa)

Identifier: DOID:0112368
Synonyms: CSS5
Parent terms: is a Coffin-Siris syndrome
